Organism: Homo sapiens
Source: Harmonizome dataset GeneSigDB Published Gene Signatures
Set type: PubMedID
Association: gene-PubMedID associations by PubMedID of publication reporting gene signature
Measurement: association by data aggregation

Genes (103):
- CPEB2 (cytoplasmic polyadenylation element binding protein 2)
- MAPK6 (mitogen-activated protein kinase 6)
- SLC16A1 (solute carrier family 16 member 1)
- KLF11 (KLF transcription factor 11)
- PIM1 (Pim-1 proto-oncogene, serine/threonine kinase)
- PIK3IP1 (phosphoinositide-3-kinase interacting protein 1)
- JADE2 (jade family PHD finger 2)
- CCND2 (cyclin D2)
- PANX1 (pannexin 1)
- TMEM183A (transmembrane protein 183A)
- PRR15 (proline rich 15)
- ISCA1 (iron-sulfur cluster assembly 1)
- ORMDL2 (ORMDL sphingolipid biosynthesis regulator 2)
- FURIN (furin, paired basic amino acid cleaving enzyme)
- UBQLN2 (ubiquilin 2)
- RAP2C (RAP2C, member of RAS oncogene family)
- FEM1C (fem-1 homolog C)
- BTBD3 (BTB domain containing 3)
- YES1 (YES proto-oncogene 1, Src family tyrosine kinase)
- PPTC7 (protein phosphatase targeting COQ7)
- TRAK1 (trafficking kinesin protein 1)
- HMGN3 (high mobility group nucleosomal binding domain 3)
- TMSB10 (thymosin beta 10)
- ANKRD28 (ankyrin repeat domain 28)
- WEE1 (WEE1 G2 checkpoint kinase)
- RAPH1 (Ras association (RalGDS/AF-6) and pleckstrin homology domains 1)
- BZW2 (basic leucine zipper and W2 domains 2)
- STIM1 (stromal interaction molecule 1)
- PELI1 (pellino E3 ubiquitin protein ligase 1)
- PLAGL2 (PLAG1 like zinc finger 2)
- RNF19B (ring finger protein 19B)
- GABARAPL1 (GABA type A receptor associated protein like 1)
- MKNK2 (MAPK interacting serine/threonine kinase 2)
- ZBTB43 (zinc finger and BTB domain containing 43)
- PRKCA (protein kinase C alpha)
- GADD45A (growth arrest and DNA damage inducible alpha)
- RBFOX2 (RNA binding fox-1 homolog 2)
- SINHCAF (SIN3-HDAC complex associated factor)
- ARHGDIA (Rho GDP dissociation inhibitor alpha)
- PIGA (phosphatidylinositol glycan anchor biosynthesis class A)
- HNRNPC (heterogeneous nuclear ribonucleoprotein C)
- KLHL18 (kelch like family member 18)
- TAGLN2 (transgelin 2)
- SLCO3A1 (solute carrier organic anion transporter family member 3A1)
- MLLT3 (MLLT3 super elongation complex subunit)
- PHF1 (PHD finger protein 1)
- UBE2B (ubiquitin conjugating enzyme E2 B)
- IGF1 (insulin like growth factor 1)
- VPS37B (VPS37B subunit of ESCRT-I)
- CCDC6 (coiled-coil domain containing 6)
- SGK1 (serum/glucocorticoid regulated kinase 1)
- ADAM9 (ADAM metallopeptidase domain 9)
- KRAS (KRas proto-oncogene, GTPase)
- CDKN1A (cyclin dependent kinase inhibitor 1A)
- YOD1 (YOD1 deubiquitinase)
- LDLR (low density lipoprotein receptor)
- ARFIP2 (ARF interacting protein 2)
- UXS1 (UDP-glucuronate decarboxylase 1)
- SNRPF (small nuclear ribonucleoprotein polypeptide F)
- VOPP1 (VOPP1 WW domain binding protein)
- CD47 (CD47 molecule)
- RAB36 (RAB36, member RAS oncogene family)
- RNF7 (ring finger protein 7)
- BACH2 (BACH transcriptional regulator 2)
- CHMP4B (charged multivesicular body protein 4B)
- PLK3 (polo like kinase 3)
- YWHAH (tyrosine 3-monooxygenase/tryptophan 5-monooxygenase activation protein eta)
- ZNF281 (zinc finger protein 281)
- LRIG3 (leucine rich repeats and immunoglobulin like domains 3)
- FBXO33 (F-box protein 33)
- EMC7 (ER membrane protein complex subunit 7)
- MEF2D (myocyte enhancer factor 2D)
- CAMSAP2 (calmodulin regulated spectrin associated protein family member 2)
- EIF4A1 (eukaryotic translation initiation factor 4A1)
- CFL2 (cofilin 2)
- RASSF5 (Ras association domain family member 5)
- CDC42 (cell division cycle 42)
- CDC42SE1 (CDC42 small effector 1)
- HECA (HECA ribonucleoprotein granule regulator)
- SEC61B (SEC61 translocon subunit beta)
- CORO1C (coronin 1C)
- USP31 (ubiquitin specific peptidase 31)
- SOCS2 (suppressor of cytokine signaling 2)
- IER3IP1 (immediate early response 3 interacting protein 1)
- FAM53C (family with sequence similarity 53 member C)
- MAD2L1BP (MAD2L1 binding protein)
- TWF1 (twinfilin actin binding protein 1)
- SNRPD1 (small nuclear ribonucleoprotein D1 polypeptide)
- UBE2E3 (ubiquitin conjugating enzyme E2 E3)
- SLC41A1 (solute carrier family 41 member 1)
- GAB2 (GRB2 associated binding protein 2)
- KDSR (3-ketodihydrosphingosine reductase)
- PHTF2 (putative homeodomain transcription factor 2)
- GNAL (G protein subunit alpha L)
- PIGW (phosphatidylinositol glycan anchor biosynthesis class W)
- ARID5B (AT-rich interaction domain 5B)
- ARID3B (AT-rich interaction domain 3B)
- PI4KB (phosphatidylinositol 4-kinase beta)
- ZER1 (zyg-11 related cell cycle regulator)
- DUSP10 (dual specificity phosphatase 10)
- LDLRAD4 (low density lipoprotein receptor class A domain containing 4)
- SMAD7 (SMAD family member 7)
- SAMD4B (sterile alpha motif domain containing 4B)

Set: 20054351-TableS4
Study: PMID:20054351
Link: http://genesigdb.org/genesigdb/signaturedetail.jsp?signatureId=20054351-TableS4
